Gene set: osteocyte
Species: Homo sapiens
Database: Harmonizome dataset TISSUES Text-mining Tissue Protein Expression Evidence Scores
Description: A cell that is characteristic of adult bone and is isolated in a lacuna of the bone substance. (BRENDA Tissue and Enzyme Source Ontology, BTO_0002038)
Set type: tissue
Association: protein-tissue associations from automated text-mining of biomedical literature
Measurement: association by text-mining

Genes (240):
SOST, FGF23, PHEX, MEPE, PTH, BGLAP, RUNX2, KL, ALPL, ALPG, ALPP, TNFRSF11B, GJA1, LRP5, SP7, SPP1, CD44, THY1, DKK1, BMP2, PTH1R, PTHLH, ACP3, GALNT3, CD34,
COL1A1, IBSP, SPARC, TNFSF11, CTSK, SOX2, NANOG, DMP1, LRP6, VDR, IGF1, BMP7, TGFB1, CALCA, ENPP1, SLC20A1, DLX5, NES, CYP27B1, PDPN, MMP13, ESR1, FAM20C, OSTN, EFNB2,
FGF1, BMPR1A, MGP, FOS, EPHB4, MSX2, MCAM, DSPP, EGFL6, MESD, CYP24A1, CASP3, FN1, FGFR1, BMP4, SFRP4, TXLNG, DNTT, ZNF233, ZNF239, HBA1, ACAN, HBA2, COL2A1, FMOD,
TMEM119, MEF2C, TWF1, FDPS, BMP3, VCAM1, ZNF467, KIF3A, DLK2, PTGS2, IL6, EGFL8, ATP6V0D1, GNL3, FGF2, WDHD1, PAX6, HYOU1, IHH, CALCR, BAX, WNT10B, SFRP2, NOG, POSTN,
WNT3A, LIFR, HYLS1, NOTCH1, DCSTAMP, S100G, SLC1A3, ESR2, TCF4, GDF3, OSM, PLS1, BGN, MMP2, NOS3, TGFB3, MYH7B, COL1A2, NEK8, JUN, AKT1, TGFB2, ACP5, AXIN2, DCN,
TNK1, PTN, RALGAPA1, SEMA4D, YEATS4, IPO8, PPARG, GATA4, DLX6, TCTA, SFRP1, PROM1, POU5F1, PTGFRN, NCDN, COL4A3, FNDC3B, TNMD, TNC, AR, TTBK2, CXCL12, CCAR1, NFATC1, IFITM5,
SLC13A5, BCAN, VEGFA, SOX9, MYEF2, SLC45A2, RPS12, FGL1, MMP1, BMP8A, LEP, DPPA5, MMP9, PKD2, PKD1, ATF4, STARD4, NUCB1, POU5F1B, DPM1, KERA, DLX3, MMP8, NR3C1, CCN4,
ICAM1, AHSG, SEBOX, AIMP1, OPN5, IRX5, VCL, FGFR2, GRK6, OGN, INS, CTNNB1, MMD, RNF11, SRC, TFRC, CAPG, CASR, CYP26B1, TLL1, TNF, SATB2, SEC13, VCAN, ATP5IF1,
KREMEN1, RELN, TIMP1, CILP, LPAR3, CREB3L3, GAPDH, LGALS3, ZNF384, LUM, COL10A1, VWF, SMAD3, LMNA, MAPK3, ZMPSTE24, GPER1, FLT1, MBD2, SLC34A3, CD86, FGF5, EPHA6, IFITM2, NACA3P,
FRS2, DNM3, IL3RA, TNFRSF14, EPHA8, NOTCH2NLA, MDK, SOSTDC1, NOTCH2, ITSN1, SOX10, IL33, CD19, CHI3L1, ADAMTS3
